rhinoscleroma
Mus musculus, Alliance of Genome Resources disease annotations

A primary bacterial infectious disease that involves the inflammation of mucosa lining the nasal cavity, pharynx, larynx, trachea and bronchi that is characterized by the formation of granulomas, dense induration of the tissues and nodular deformity caused by Klebsiella rhinoscleromatis.

Identifier: DOID:11336
Synonyms: nasal scleroma; nasal scleromas; rhinoscleromas
Parent terms: is a primary bacterial infectious disease; is a nose disease; is a Bacterial Skin Diseases; is a Klebsiella Infections; is a Respiratory Tract Infections
Evidence codes: IEA electronic annotation

Associated genes (2):
- H2-Aa (histocompatibility 2, class II antigen A, alpha): implicated via orthology, IEA based on HLA-DQA1 (Hsa)
- H2-Ab1 (histocompatibility 2, class II antigen A, beta 1): implicated via orthology, IEA based on HLA-DQB1 (Hsa)
